Organism: Homo sapiens
Source: Harmonizome dataset CTD Gene-Chemical Interactions
Set type: chemical
Association: gene-chemical associations by manual literature curation
Measurement: association by literature curation

Genes (23):
- JUN (Jun proto-oncogene, AP-1 transcription factor subunit)
- CYP2E1 (cytochrome P450 family 2 subfamily E member 1)
- BAD (BCL2 associated agonist of cell death)
- MAPK8 (mitogen-activated protein kinase 8)
- MYOC (myocilin)
- BCL2L1 (BCL2 like 1)
- CYP3A4 (cytochrome P450 family 3 subfamily A member 4)
- BCL2 (BCL2 apoptosis regulator)
- APP (amyloid beta precursor protein)
- CYP1A2 (cytochrome P450 family 1 subfamily A member 2)
- NOS2 (nitric oxide synthase 2)
- MAPK3 (mitogen-activated protein kinase 3)
- AKT1 (AKT serine/threonine kinase 1)
- BDNF (brain derived neurotrophic factor)
- TNF (tumor necrosis factor)
- RELA (RELA proto-oncogene, NF-kB subunit)
- CREB1 (cAMP responsive element binding protein 1)
- MAPK1 (mitogen-activated protein kinase 1)
- GCLC (glutamate-cysteine ligase catalytic subunit)
- NFKB1 (nuclear factor kappa B subunit 1)
- CYP2C9 (cytochrome P450 family 2 subfamily C member 9)
- CASP3 (caspase 3)
- BAX (BCL2 associated X, apoptosis regulator)

Set: Ginkgo biloba extract 761
Link: http://ctdbase.org/detail.go?type=chem&acc=C063170
